posterior body wall contraction defecation cycle variant WBPhenotype:0000157
Caenorhabditis elegans, WormEnrichr library Phenotypes WormBase 2018

Set type: genes associated with a phenotype

Genes (9):
- egl-8 (1-phosphatidylinositol 4,5-bisphosphate phosphodiesterase;1-phosphatidylinositol 4,5-bisphosphate phosphodiesterase beta egl-8;Phosphoinositide phospholipase C)
- inx-16 (Innexin-16)
- itr-1 (Inositol 1,4,5-trisphosphate receptor itr-1)
- pbo-1 (EF-hand domain-containing protein)
- pbo-3
- pbo-4 (Na(+)/H(+) exchanger protein 7)
- pbo-5 (Proton-gated ion channel subunit pbo-5)
- plc-3 (1-phosphatidylinositol 4,5-bisphosphate phosphodiesterase gamma plc-3)
- stim-1 (Stromal interaction molecule 1)
